cornified envelope assembly
Bos taurus, Gene Ontology annotations

The aggregation, arrangement and bonding together of a set of components to form a cornified envelope.

Identifier: GO:1903575
Synonyms: cornified envelope formation
Parent terms: is a plasma membrane organization; is a membrane assembly
Aspect: biological process
Evidence codes: IBA biological aspect of ancestor; IEA electronic annotation

Genes annotated directly (3):
- DMKN (dermokine): involved in, IEA; IBA
- HDAC3 (histone deacetylase 3): involved in, IEA
- STX2 (syntaxin 2): involved in, IEA
